# Lymphoma_VonKopylow10_11genes_BayesianT-test

Organism: Homo sapiens
Source: GeneSigDB
Tissue: Lymphoma
Study organism: Human
Platform: affy_U133Plus2
Source paper: PMID 20208059, SuppTable21

SuppTable2. Differential genes after Bayesian t-test and Benjamini-Hochberg multiple testing correction

Genes (292):
ABCA17P, AC004381.6, AC015818.3, AC093799.1, AC100775.1, ACSM1, ADAD1, AGBL5, AK5, ANKRD7, ANLN, ART3, ASRGL1, ASXL3, ASZ1, ATG4B, ATP6V1E2, AURKC, BEND4, BRCA1, BRD8, BTNL8, BUB1, C11orf65, C18orf54,
C5orf47, C5orf58, CBL, CBX2, CCDC150, CCDC34, CCNB2, CCNE2, CDCA2, CDK1, CDKN3, CENPA, CENPF, CENPK, CENPU, CEP78, CFAP300, CFAP43, CFAP53, COX7B2, COX8C, CP, CPEB1, CRNDE, CSNK2A2,
CSRP2, CT45A6, CT47A2, CTAG2, CTC-241N9.1, CTCFL, CYP4F30P, DAW1, DAZ4, DBF4, DCAF4L1, DCAF4L2, DDX11L10, DDX25, DDX4, DDX43, DEPDC7, DGAT2, DLGAP5, DMRTB1, DMRTC2, DNAAF11, DNAAF6, DNAH8, DOT1L,
DPEP3, DPPA2, DPY19L2, DSCR8, DTL, DUSP22, DUSP5, DYDC1, DYNLRB2, EIF2AK1, ELAVL2, EP400P1, ERCC6L2-AS1, ESX1, EXOSC9, EZH2, FANCD2, FBXO15, FBXO22, FGFR3, FIRRM, FKBP1A, FOXG1, FSD1L, GAGE1,
GALNT3, GINS2, GJC1, GKAP1, GLDC, GMNN, GNAS, GOLGA2P5, GRB10, GTSF1, HDGFL1, HELLS, HINT3, HMMR, HOOK1, HORMAD1, HORMAD2, HSF2BP, HSF5, HSPA2, IFT81, IFT88, IL13RA2, IL7R, JAG2,
KASH5, KB-1592A4.15, KCNV2, KDM1A, KIF15, KIF18A, KIF20A, KIF2C, KNL1, KNTC1, KPNA2, KRTDAP, KYNU, L1TD1, LCA5L, LDHC, LEF1, LIN7B, LUZP4, LY6K, LZIC, MAEL, MAGEA12, MAGEA3, MAGEA4,
MAGEB2, MAGEC1, MBD2, MCM2, MCM4, MCM7, MFHAS1, MND1, MTFR2, MYBL1, NBPF3, NCAPH, NEDD4L, NEK2, NEK6, NFXL1, NIPA1, NMU, NOC4L, NPHP1, NRIP3, NUP155, NUP210L, NUP88, NXF2B,
ODF2, OIP5, OOEP, OVOL1, PALM3, PALS2, PBK, PFDN4, PHF7, PIAS2, PIK3R3, PITPNA, PIWIL1, PIWIL2, PIWIL4, PLAAT1, POLD3, POLRMT, PPP1R36, PRC1, PRIM1, PRKCZ, PRSS21, PTBP2, PTPRCAP,
PTTG1, QRSL1, RACGAP1, RBMXL2, RBMY1HP, RFPL3S, RFWD3, RFX4, RHOXF1, RNF17, RNF216, ROPN1L, RP11-343H5.6, RP11-357H14.12, RP5-1069P2.4, RPL10L, RPL39L, RRM2, RSPH1, RUBCN, RUVBL1, SENP1, SETX, SFMBT1, SGO2,
SH3BGRL3, SIX1, SLC15A2, SLC25A31, SLC9B1, SMARCA4, SMC3, SOX30, SPA17, SPAG5, SPATA22, SPATA4, SPINK2, SPO11, SSX2B, SSX3, SSX4B, ST6GALNAC5, STAG3, STK31, SYCP1, SYNGR3, SYTL4, TACC3, TAF5,
TCF3, TCFL5, TCP11, TDRD6, TDRD9, TDRKH, TEX101, TEX14, TEX15, TIPIN, TKTL1, TLE1, TMEM225B, TMSB15A, TOP1MT, TOP2A, TPGS2, TPTE, TRAF4, TRIM36, TRIM37, TRIP13, TSGA10, TSPY6P, TSPYL6,
TTK, TUBA3D, VCY, VPS13A, WEE1, XIST, XPO4, ZCWPW1, ZFAND4, ZGRF1, ZMYND12, ZNF280C, ZNF473, ZPBP, ZPBP2, ZWILCH, ZYG11A
